GO term: sodium:dicarboxylate symporter activity
Species: Canis lupus familiaris
Database: Gene Ontology annotations
Description: Enables the transfer of a solute or solutes from one side of a membrane to the other according to the reaction: dicarboxylate(out) + Na+(out) = dicarboxylate(in) + Na+(in).
Identifier: GO:0017153
Parent terms: is a dicarboxylic acid transmembrane transporter activity; is a organic acid:sodium symporter activity
Child terms with annotated genes: glutamate:sodium symporter activity (5)
Aspect: molecular function
Evidence codes: IBA biological aspect of ancestor; IEA electronic annotation

Genes annotated directly (3):
- SLC13A2 (solute carrier family 13 member 2): enables, IBA; IEA
- SLC13A3 (solute carrier family 13 member 3): enables, IEA
- SLC13A5 (solute carrier family 13 member 5): enables, IBA; IEA

Further genes annotated to more specific terms (5):
- SLC1A3 (solute carrier family 1 member 3)
- SLC1A6 (solute carrier family 1 member 6)
- SLC1A1 (solute carrier family 1 member 1)
- SLC1A2 (solute carrier family 1 member 2)
- SLC1A7 (solute carrier family 1 member 7)
